UDP-N-acetylglucosamine biosynthetic process
Danio rerio, Gene Ontology annotations

The chemical reactions and pathways resulting in the formation of UDP-N-acetylglucosamine, a substance composed of N-acetylglucosamine, a common structural unit of oligosaccharides, in glycosidic linkage with uridine diphosphate.

Identifier: GO:0006048
Synonyms: UDP-GlcNAc biosynthesis; UDP-GlcNAc biosynthetic process; UDP-N-acetylglucosamine anabolism; UDP-N-acetylglucosamine biosynthesis; UDP-N-acetylglucosamine formation; UDP-N-acetylglucosamine synthesis
Parent terms: is a UDP-N-acetylglucosamine metabolic process; is a nucleotide-sugar biosynthetic process; is a amino sugar biosynthetic process
Aspect: biological process
Evidence codes: IBA biological aspect of ancestor

Genes annotated directly (2):
- uap1 (UDP-N-acetylglucosamine pyrophosphorylase 1): involved in, IBA
- uap1l1 (UDP-N-acetylglucosamine pyrophosphorylase 1 like 1): involved in, IBA
